# dentin caries

Organism: Homo sapiens
Source: Alliance of Genome Resources disease annotations
Evidence codes: IEA electronic annotation

Associated genes (2):
- CAMP (cathelicidin antimicrobial peptide): marker via orthology, IEA based on Camp (Rno)
- FPR2 (formyl peptide receptor 2): marker via orthology, IEA based on Fpr2 (Rno)

Identifier: DOID:10461
Synonyms: compound dental caries; dental caries extending into dentine
Parent terms: is a dental caries
